# increased lung elastance

Organism: Mus musculus
Source: Mouse Genome Informatics, Mammalian Phenotype annotations of single-gene genotypes

faster ability of the lung to recoil toward its resting dimensions upon removal of pressure without disruption, usually expressed as the unit volume of change in the lung per unit of decreased pressure change; the reciprocal of compliance

Genes whose perturbation gives this phenotype (14):
- Ptchd4 (patched domain containing 4): Ptchd4<em1(IMPC)Ccpcz>/Ptchd4<em1(IMPC)Ccpcz>
- Cela1 (chymotrypsin-like elastase family, member 1): Cela1<em1Rjv>/Cela1<em1Rjv> PMID:29420065
- Cav1 (caveolin 1, caveolae protein): Cav1<tm1Mls>/Cav1<tm1Mls> PMID:18849439
- Tpsg1 (tryptase gamma 1): Tpsg1<tm1.2Rls>/Tpsg1<tm1.2Rls> PMID:24821729
- Ace2 (angiotensin converting enzyme 2): Ace2<tm1Pngr>/Ace2<tm1Pngr> PMID:16001071; Ace2<tm1Pngr>/Y PMID:16001071
- Ada (adenosine deaminase): Ada<tm1Mw>/Ada<tm1Mw> PMID:23855769
- Ltn1 (listerin E3 ubiquitin protein ligase 1): Ltn1<tm1b(EUCOMM)Hmgu>/Ltn1<tm1b(EUCOMM)Hmgu>
- Atf2 (activating transcription factor 2): Atf2<tm1b(EUCOMM)Hmgu>/Atf2<+>
- Abcg8 (ATP binding cassette subfamily G member 8): Abcg8<tm1b(KOMP)Wtsi>/Abcg8<tm1b(KOMP)Wtsi>
- Prdm8 (PR domain containing 8): Prdm8<em1(IMPC)Wtsi>/Prdm8<em1(IMPC)Wtsi>
- Dcaf5 (DDB1 and CUL4 associated factor 5): Dcaf5<em1(IMPC)Ccpcz>/Dcaf5<em1(IMPC)Ccpcz>
- Zim1 (zinc finger, imprinted 1): Zim1<em1(IMPC)Ccpcz>/Zim1<em1(IMPC)Ccpcz>
- Clock (clock circadian regulator): Clock<em1(IMPC)Ccpcz>/Clock<em1(IMPC)Ccpcz>
- Cby1 (chibby family member 1, beta catenin antagonist): Cby1<tm1Ktkm>/Cby1<tm1Ktkm> PMID:21049041

Identifier: MP:0011044
Synonyms: increased lung elasticity; increased pulmonary elastance
Parent terms: is a abnormal lung elastance
